microRNA set: maturation of 5.8S rRNA from tricistronic rRNA transcript (SSU-rRNA 5.8S rRNA LSU-rRNA)
Species: Homo sapiens
Database: miEAA, miRPathDB GO Biological process mature

microRNAs (1):
- hsa-miR-30a-5p
